microRNA set: Rbm14
Species: Mus musculus
Database: miEAA, miRTarBase mature

microRNAs (6):
mmu-miR-1927, mmu-miR-3059-5p, mmu-miR-3085-5p, mmu-miR-3102-5p, mmu-miR-343, mmu-miR-3473c
